# Juvenile Huntington disease

Organism: Homo sapiens
Source: Orphanet rare diseases and associated genes

Juvenile Huntington disease (JHD) is a form of Huntington disease (HD), characterized by onset of signs and symptoms before 20 years of age.

Associated genes (1):
- HTT (huntingtin): disease-causing germline mutation(s), PMID:17181545

Identifier: ORPHA:248111
Parent terms: is a Genetic neurodegenerative disease with dementia; is a Neurodegenerative disease with chorea; is a Rare genetic neuromuscular disorder with ocular motility/alignment anomaly; is a Neurodegenerative disease with dementia; is a Rare neuromuscular disorder with ocular motility/alignment anomaly
